nuclear-transcribed mRNA catabolic process, 3'-5' exonucleolytic nonsense-mediated decay
Macaca mulatta, Gene Ontology annotations

The chemical reactions and pathways resulting in the breakdown of the nuclear-transcribed mRNA transcript body of an mRNA in which an amino-acid codon has changed to a nonsense codon; occurs when the 3' end is not protected by a 3'-poly(A) tail; degradation proceeds in the 3' to 5' direction.

Identifier: GO:0070478
Synonyms: 3'-5' NMD; 3'-5' nonsense-mediated decay; 3'-5' nonsense-mediated mRNA decay; nuclear-transcribed mRNA breakdown, 3'-5' exonucleolytic nonsense-mediated decay; nuclear-transcribed mRNA catabolism, 3'-5' exonucleolytic nonsense-mediated decay; nuclear-transcribed mRNA degradation, 3'-5' exonucleolytic nonsense-mediated decay
Parent terms: is a nuclear-transcribed mRNA catabolic process, nonsense-mediated decay
Aspect: biological process
Evidence codes: IBA biological aspect of ancestor; IEA electronic annotation

Genes annotated directly (3):
- SKIC2 (SKI2 subunit of superkiller complex): involved in, IBA; IEA
- SKIC3 (SKI3 subunit of superkiller complex): involved in, IEA
- SKIC8 (SKI8 subunit of superkiller complex): involved in, IEA
